Organism: Homo sapiens
Source: DisGeNET, all sources
Class: Disease or Syndrome

Score 0.3 or more (3):
- SMOC1 (SPARC related modular calcium binding 1)
- FNBP4 (formin binding protein 4)
- PAX3 (paired box 3)

Score below 0.1, mostly text-mined (5):
CD68, FLG, HMX1, SPARC, CD207

Disease: Waardenburg Anophthalmia Syndrome
UMLS: C0599973
